Organism: Schizosaccharomyces pombe
Source: PomBase single-locus phenotype annotations

Genes whose perturbation gives this phenotype (16):
- mot2 (CCR4-Not complex subunit Mot2): mot2delta (deletion, Chromatin immunoprecipitation experiment) PMID:28404620
- ago1 (argonaute): ago1delta (deletion, Chromatin immunoprecipitation experiment) PMID:28404620
- tor1 (TORC2 serine/threonine protein kinase Tor1): tor1delta (deletion, Chromatin immunoprecipitation experiment) PMID:29632066
- clr4 (histone lysine H3-K9 methyltransferase (Suv39) Clr4): clr4-I418P (amino_acid_mutation, Not assayed or wild type, Chromatin immunoprecipitation experiment) PMID:28682306; clr4-F449Y (amino_acid_mutation, Not assayed or wild type, Chromatin immunoprecipitation experiment) PMID:28682306
- pds5 (sister chromatid cohesion factor Pds5): pds5delta (deletion, Chromatin immunoprecipitation experiment) PMID:31278118
- swi6 (heterochromatin (HP1) family chromodomain protein Swi6): swi6delta (deletion, Chromatin immunoprecipitation experiment) PMID:26438724
- rpt4 (proteasome regulatory subunit Rpt4): rpt4-1 (amino_acid_mutation, Not assayed or wild type, Chromatin immunoprecipitation experiment) PMID:29214404
- abo1 (ATPase histone chaperone Abo1): abo1delta (deletion, Chromatin immunoprecipitation experiment) PMID:32269268
- set3 (putative histone H3 lysine methyltransferase Set3): set3delta (deletion, Chromatin immunoprecipitation experiment) PMID:27538348
- pob3 (histone H2A-H2B chaperone, FACT complex subunit Pob3): pob3delta (deletion, Chromatin immunoprecipitation experiment) PMID:34731638
- lsd1 (histone demethylase SWIRM1): lsd1-deltaHMG (partial_amino_acid_deletion, Knockdown, Chromatin immunoprecipitation experiment) PMID:32295063
- tls1 (splicing factor Tls1): tls1delta (deletion, Chromatin immunoprecipitation experiment) PMID:25245948
- cul4 (CLRC complex subunit, cullin 4): cul4-1 (fusion_or_chimera, Not assayed or wild type, Chromatin immunoprecipitation experiment) PMID:16127433
- caf1 (CCR4-NOT core DEDD family RNase subunit Caf1): caf1delta (deletion, Chromatin immunoprecipitation experiment) PMID:28404620
- rrp6 (exosome 3'-5' exoribonuclease subunit Rrp6): rrp6delta (deletion, Chromatin immunoprecipitation experiment) PMID:17450151
- lsd2 (histone demethylase SWIRM2): lsd2-deltaC (partial_amino_acid_deletion, Knockdown, Chromatin immunoprecipitation experiment) PMID:32295063

Phenotype: decreased histone H3-K9 dimethylation at subtelomeric heterochromatin during vegetative growth
A cellular process phenotype observed in the vegetative growth phase of the life cycle in which dimethylation of lysine at position 9 of histone H3 in heterochromatin at subtelomeric regions occurs to a lower extent than normal.
Identifier: FYPO:0004137
Synonyms: decreased histone H3 K9 dimethylation at subtelomeric heterochromatin during vegetative growth; decreased histone H3-K9 dimethylation at subtelomeres during vegetative growth; decreased histone H3K9me2 at subtelomeric heterochromatin during vegetative growth; decreased histone lysine H3 K9 dimethylation at subtelomeric heterochromatin during vegetative growth; reduced histone H3-K9 dimethylation at subtelomeric heterochromatin during vegetative growth
Parent terms: is a decreased histone H3-K9 dimethylation during vegetative growth
